anterior orbital bristle
Drosophila melanogaster, FlyBase phenotype annotations (phenotypic class, or the anatomical structure affected)

Anterior-most orbital bristle that points anteriorly.

Identifier: FBbt:00004117
Synonyms: proclinate orbital bristle
Parent terms: is a orbital bristle

Genes whose perturbation gives this phenotype (8):
- E(spl)m8-HLH (Enhancer of split m8, helix-loop-helix): E(spl)m8-HLH<K1K2mut> PMID:9735368
- H (Hairless): H<E31> PMID:12154126
- sc (scute): sc<13>; sc<me> PMID:10207068; sc<me> PMID:12111335; 30 more
- Zw10 (Zeste-white 10): Zw10<4> PMID:4631596; Zw10<5> PMID:4631596
- ac (achaete): ac<3B> PMID:10207068
- pnr (pannier): pnr<D4> PMID:8807299
- dwg (deformed wings): dwg<7> PMID:4624778
- Fas2 (Fasciclin 2): Fas2<EB112> PMID:7479828
